Gene list: Melanosis
Species: Homo sapiens
Database: Enrichr library DisGeNET
Set type: genes associated with a disease
Resource: https://www.disgenet.org

Genes (9):
ALDH2 APEX1 EDN1 HGF MET NRAS OGG1 RET XRCC1
